microRNA set: NOTCH1
Species: Homo sapiens
Database: miEAA, miRTarBase mature

microRNAs (44):
- hsa-miR-10b-5p
- hsa-miR-326
- hsa-miR-204-5p
- hsa-miR-34a-5p
- hsa-miR-200c-3p
- hsa-miR-1277-3p
- hsa-miR-5695
- hsa-miR-515-5p
- hsa-miR-6761-3p
- hsa-miR-23b-3p
- hsa-miR-627-3p
- hsa-miR-30b-5p
- hsa-miR-30e-5p
- hsa-miR-144-3p
- hsa-miR-24-3p
- hsa-miR-296-5p
- hsa-miR-363-3p
- hsa-miR-623
- hsa-miR-9-5p
- hsa-miR-335-3p
- hsa-miR-5088-3p
- hsa-miR-200b-3p
- hsa-miR-4793-5p
- hsa-miR-146a-5p
- hsa-miR-101-3p
- hsa-miR-519e-5p
- hsa-miR-129-5p
- hsa-miR-449a
- hsa-miR-27b-3p
- hsa-miR-5196-3p
- hsa-miR-410-3p
- hsa-miR-519d-5p
- hsa-miR-30a-3p
- hsa-miR-139-5p
- hsa-miR-5006-3p
- hsa-miR-181a-5p
- hsa-miR-211-5p
- hsa-miR-30a-5p
- hsa-miR-4755-5p
- hsa-miR-34c-5p
- hsa-miR-30c-5p
- hsa-miR-34b-3p
- hsa-miR-935
- hsa-miR-30d-5p
